NONHSAG032559
Homo sapiens, miEAA, NPInter mature

microRNAs (9):
- hsa-miR-142-3p
- hsa-miR-186-3p
- hsa-miR-28-3p
- hsa-miR-3139
- hsa-miR-335-3p
- hsa-miR-382-5p
- hsa-miR-409-5p
- hsa-miR-5590-3p
- hsa-miR-708-3p
